Phenotype: abnormal mature B cell number
Species: Mus musculus
Database: Mouse Genome Informatics, Mammalian Phenotype annotations of single-gene genotypes
Description: anomaly in the number of the mature form of B cells, a type of lymphocyte whose defining characteristic is the expression of an immunoglobulin complex
Identifier: MP:0013701
Parent terms: is a abnormal B cell number
Child terms with annotated genes: increased mature B cell number (165); decreased mature B cell number (235)
Further genes annotated only to more specific terms: 310

Genes whose perturbation gives this phenotype (1):
- Spns2 (SPNS lysolipid transporter 2, sphingosine-1-phosphate): Spns2<tm1Tni>/Spns2<tm1Tni> PMID:22723910
